Organism: Homo sapiens
Source: ChEA3 tissue library, lung
Content: genes co-expressed with the factor in samples of this tissue

Co-expressed genes (300):
ANO4, MAP1A, WNT5A, VAT1L, PAMR1, DRP2, CLMP, PCOLCE, SEPTIN11, PCDHGA7, COL12A1, DBN1, LPAR1, ADAMTS7, EFEMP2, FKBP10, NCS1, CD248, MAGED4B, ZMAT3, ECM1, TMEM158, TRPA1, CHRM2, EMILIN1,
TMTC1, ARSB, CHN1, P3H3, PCDHGB3, FOXL1, PLOD3, COL6A2, PCBP4, PXDN, LOXL1, SCARF2, PRRX2, GPR176, LRRC17, ARSJ, CEND1, COL1A1, P3H1, COL6A3, DPYSL4, NTF3, GABRB1, ZNF469, PLOD1,
SACS, PCDHGB4, COL6A1, GPSM1, GPX8, MFGE8, EVA1B, SYDE1, MGAT5, PCDH18, CDH13, ALDH1L2, NID2, DDR2, MCC, ADGRA2, CLIP2, CKAP4, MXRA8, DKK3, PRDM8, PARVA, PCDHGB5, MAGED1, TSHZ3,
FAM20C, FBXO10, MRC2, NES, POPDC1, CHRNA1, SGCD, HS6ST1, FBN1, RTL8C, CHAC1, DSEL, FAP, INSYN2B, NUDT11, LOXL2, LTBP1, KIRREL1, TNFRSF10D, SEC61A1, FBN2, GLT8D2, ANXA6, INSC, AHRR,
CALU, FRMPD4, TMEM263, BDKRB2, FBXL7, ZCCHC24, PDE5A, RHBDF1, LAYN, CLIP3, SEC24D, COL13A1, HSPA12A, COL5A1, CDKN1A, LAMB1, FMN2, ADAMTS2, MAP4K4, CHPF2, SERPINH1, SNPH, TMEM35A, TRAM2, ITGA11,
RAB11FIP5, FRMD6, SGCB, FZD7, CSDC2, FAM114A1, ULBP3, RBFOX2, TSLIG3A, NPR2, USP46, NPTX1, VWCE, BDKRB1, SH3RF3, TWSG1, GPR37, RIPOR3, FAT1, LYPD1, SEC13, PDGFRA, PGM3, DLG4, LINC02693,
CACNA2D1, MMP2, SCN5A, CLEC11A, TCEAL7, HTRA1, LOX, EPHB2, AK5, SPON2, RAB3B, MARVELD1, COPG1, WNT16, RBM24, STK32B, CERCAM, ABCC4, RASL11B, KCNF1, COL1A2, F2R, DENND2A, PRSS12, ZNF804A,
CNTNAP1, HOXB6, SNAI2, FJX1, TRIM62, MMP14, P4HA2, TAC3, TPM2, IGFBP5, ANTXR2, WLS, RP11-1166P10.1, LRCH2, APBA2, FGD1, HAPLN4, TRAK2, BACE1, SEC31A, MAN2A1, ZNF703, TTYH3, CSRP2, MRAS,
AFAP1, EXT1, AC008522.1, CDK15, PGA5, CLDN11, TMEM200C, NEO1, CSPG4, FAM171A2, ALDH18A1, GALNT5, KIF7, GLI2, HOXB3, FLNC, SH3PXD2A, RP11-100G15.7, GNB3, PCDHGA9, CCN4, COPB2, SLC2A10, PITX1, CTHRC1,
FZD9, TBX2, COL5A2, SEMA3A, IKBIP, GTF3C1, CTIF, ACTN3, MAP4, UBFD1, RGMB, FOXF1, EIF2AK4, HDLBP, TEAD1, GRIK2, GAS6, EYA4, MEIS3, EFS, CNRIP1, AMPH, FOXF2, SLC38A4, ZFTA,
HGF, RP11-104C4.4, RECK, SNCAIP, SHANK1, NALF1, SGIP1, PCDHGA4, NEUROG2, FOXD1, AP2A1, EBF3, HOXB4, POFUT2, LGALS1, SLC39A13, CTTNBP2, RIN1, KDELR3, RP11-404P21.8, CAND2, GDF11, ANO10, DDB1, GREM1,
TCF12, CHCHD3P2, ITGA5, RNF112, LAMA1, COPZ2, ATP8B2, COL4A2, RAB23, PPM1AP1, PCDHGC5, ZC3H7B, B3GNT9, GPR161, SLC36A1, CEP170, SCG2, PIP5K1C, COL16A1, SEMA6D, SEC23A, MYLK, PCDHGB7, SND1, ACTG2

Transcription factor: SALL1 (spalt like transcription factor 1)
